# oxidoreductase activity, acting on paired donors, with oxidation of a pair of donors resulting in the reduction of molecular oxygen to two molecules of water

Organism: Canis lupus familiaris
Source: Gene Ontology annotations
Aspect: molecular function
Evidence codes: IBA biological aspect of ancestor; IEA electronic annotation

Catalysis of an oxidation-reduction (redox) reaction in which hydrogen or electrons are transferred from each of two donors, and molecular oxygen is reduced to two molecules of water.

Genes annotated directly (2):
- SCD5 (stearoyl-CoA desaturase 5): enables, IEA
- SCD (stearoyl-CoA desaturase): enables, IEA

Genes annotated directly: enables, IBA; IEA (4):
FADS3 FADS6 FADS2 FADS1

Further genes annotated to more specific terms (4):
- PEDS1
- DEGS2 (delta 4-desaturase, sphingolipid 2)
- DEGS1 (delta 4-desaturase, sphingolipid 1)
- SC5D (sterol-C5-desaturase)

Identifier: GO:0016717
Parent terms: is a oxidoreductase activity, acting on paired donors, with incorporation or reduction of molecular oxygen
Child terms with annotated genes: acyl-CoA desaturase activity (4); sphingolipid delta-4 desaturase activity (2); plasmanylethanolamine desaturase activity (1); sterol desaturase activity (1)
